Organism: Homo sapiens
Source: TransmiR v3, literature

Activated microRNAs (1):
- hsa-mir-10b: PMID 20732742

Transcription factor: PDLIM7 (PDZ and LIM domain 7)
